Relations of Homo sapiens TMED10 in MSigDB transcription factor motif sets, through Pathway Commons

TMED10 has its expression controlled by FOXA1; FOXO4; IL10; MYC; MYCN; RFX1; SP1; TGIF1; YY1.